acetyl-CoA C-acetyltransferase activity
Gallus gallus, Gene Ontology annotations

Catalysis of the reaction: 2 acetyl-CoA = CoA + acetoacetyl-CoA.

Identifier: GO:0003985
Parent terms: is a acetyl-CoA C-acyltransferase activity; is a C-acetyltransferase activity
Aspect: molecular function
Evidence codes: IBA biological aspect of ancestor; IEA electronic annotation

Genes annotated directly (5):
- ACAA1 (acetyl-CoA acyltransferase 1): enables, IEA
- ACAA2 (acetyl-CoA acyltransferase 2): enables, IEA; IBA
- ACAT1 (acetyl-CoA acetyltransferase 1): enables, IEA; IBA
- ACAT2 (acetyl-CoA acetyltransferase 2): enables, IEA; IBA
- HADHB (hydroxyacyl-CoA dehydrogenase/3-ketoacyl-CoA thiolase/enoyl-CoA hydratase (trifunctional protein), beta subunit): enables, IEA
